Organism: Homo sapiens
Source: Harmonizome dataset GO Biological Process Annotations 2023
Set type: biological process
Association: gene-biological process associations from curated gene annotations
Measurement: association by literature curation

Genes (185):
TAOK1, ALPL, PIK3CB, SLC17A4, G6PC2, LIMD1, HK3, ALPP, PLPP3, PPIP5K1, XYLB, FBP1, TGFB1, PLPPR4, LRRK2, DUSP13B, THNSL2, TIGAR, PLA2G15, DUSP16, PRR5, DUSP12, DUSP8, DUSP3, CLN8,
AGPAT2, MLST8, PFKM, PLA2G2F, PXYLP1, BCKDK, ACYP2, ACP3, PDXP, GALK2, NANP, G6PC1, RPTOR, PLA2G2D, COQ8A, SLC20A1, PFKL, PLB1, PLAA, INPP4B, PGK1, TPTE, PLPP1, PFKFB3, ALK,
ALOX15B, STAT3, PLA2G4C, IP6K1, ACYP1, PLA2G2E, LCP1, KHSRP, INPP5K, EPHB2, PPM1A, INPP4A, PLA2G5, TOLLIP, INPP5B, GK3, PIP4P1, PLPPR5, PANK3, PTPRB, SLC29A4, PLA2G10, LIMK2, PFKFB2, DUSP22,
TIPE3, PTPRD, PLA2G2C, PTPRC, NADK, GPX4, GFPT1, PI4KA, FRA10AC1, GCK, IPMK, THTPA, IMPA1, CERKL, PGK2, INPP5D, MBOAT2, PIK3CG, MINPP1, ALDOA, PLPPR1, NUDT14, ENPP1, DUSP23, AGPAT1,
PLCD1, SYNJ1, ALDOB, CYP2W1, PLPPR2, TNK2, GFPT2, DUSP15, LCAT, RICTOR, OC90, MTOR, ALPG, IMPA2, HKDC1, EPHX2, SHPK, PPP1CA, CDK5, NT5C, LHPP, PAK1, GPI, EPHA7, PIK3CD,
SPHK2, PPP3CB, GDE1, HK2, LGALS13, PFKP, SPHK1, G6PC3, IP6K2, IPPK, AKT1, GK5, SLC22A3, ALDOC, PLA2G3, PPA1, ENPP3, INPP5J, DUSP10, PLPP2, MAPK3, HK1, PANK2, ALPI, PPIP5K2,
NUDT5, IP6K3, MAPKAP1, DUSP4, HNMT, PLA2G1B, PFKFB4, PLAAT3, PSPH, INPP1, PPA2, HTR2B, PLPPR3, PLCB2, G6PD, PFKFB1, ACP2, PAK2, DUSP5, ANGPTL3, PLAAT4, PLA2G2A, ACP6, TRH, DUSP28,
OCRL, TPTE2, CERK, DUSP18, PRKCG, PPP3CA, PIK3CA, SLC34A1, TOP1, INPP5A

Gene set: phosphate-containing compound metabolic process
The chemical reactions and pathways involving the phosphate group, the anion or salt of any phosphoric acid. (Gene Ontology, GO_0006796)
Link: http://amigo.geneontology.org/amigo/term/GO_0006796
